PMC2813875-pone.0008990.s004.xls-Genes Up HSPC-Gene Name
Homo sapiens, Enrichr library Rummagene signatures

Study: PMC2813875
Set type: gene sets mined from supplementary tables of open-access papers
Resource: https://rummagene.com/

Labelled up (934):
ABCB1, ABCB10, ABCC1, ABHD14B, ABHD17B, ABRACL, ABRAXAS1, ACCS, ACSM3, ADA, ADAM28, ADAT2, ADGRG6, ADH5, ADPRM, AGAP2, AGPS, ALG10, ALG10B, ALG6, ALK, AMD1, ANGPT1, ANKRD28, ANP32B,
ANP32E, ANXA1, ANXA2R, AP1G2, APEX1, APOBEC3B, APOBEC3D, APOBEC3F, APOBEC3G, APOBEC3H, AREG, ARHGAP11A, ARHGEF2, ARHGEF6, ARL4A, ARL6IP6, ARRDC3, ATAD5, ATIC, ATP2C1, ATP5MG, ATP5MGL, ATP6V0A2, ATP8B2, ATP8B4,
ATRX, B3GNT2, B3GNT5, B4GALT6, BAALC, BCAT1, BCL11A, BCLAF1, BCR, BEND4, BLM, BMP2K, BMP5, BNIP2, BORA, BRD2, BRF1, BSPRY, BST2, BTF3, BTG3, BZW2, CAMK1D, CAMLG, CAPG,
CAPZA1, CASP2, CASP6, CAT, CBFB, CBLN4, CBX3, CCDC125, CCDC14, CCDC171, CCDC28A, CCNA2, CCNB1IP1, CCNG1, CCNL1, CCT4, CD109, CD34, CD38, CD52, CD69, CD82, CDC123, CDC20, CDC40,
CDCA4, CDCA7, CDCA7L, CDCP1, CDK6, CDKN2AIP, CENPF, CENPU, CEP57, CGAS, CHCHD2, CHCHD2P9, CHD1L, CHD3, CHML, CHRFAM7A, CHRNA7, CHST12, CKAP2, CKS2, CLDN15, CLEC11A, CLEC9A, CLIC1, CLINT1,
CLIP2, CLK1, CLK2, CLNS1A, CMTM3, CMTM7, CNOT6L, CNOT8, CNST, CNTRL, CNTROB, COL24A1, COPS7B, COX19, CPA3, CPT1A, CPXM1, CREB3L4, CREG1, CRHBP, CRISPLD1, CSNK2B, CSRNP1, CSTF2T, CTNNBL1,
CXCL1, CXCL2, CXCL3, CYTL1, DACH2, DAPK1, DARS1, DDAH2, DDIT3, DDX3Y, DDX5, DEFA5, DEK, DENND11, DENR, DEPDC1B, DGKZ, DHFR, DHFR2, DIPK1B, DKC1, DLX1, DMC1, DNAAF5, DNAJB11,
DNAJC2, DNAJC9, DNMT3A, DNMT3B, DPPA4, DRAM1, DTL, DTX3L, DUSP1, DUSP10, DUSP2, DUT, DYNLT5, EAF2, EBPL, EDARADD, EEF1B2, EEF1G, EEIG2, EIF1AX, EIF1AY, EIF2AK2, EIF2S3, EIF2S3B, EIF3D,
EIF3E, EIF3M, EIF4A2, EIF4E, ELK3, EML3, ENO1, ERCC8, EREG, ERG, ERI1, ESYT2, ETF1, EWSR1, EXOSC9, EZH2, EZR, F2R, F2RL1, FADS2, FAIM, FAM111A, FAM13A, FAM216A, FAM219B,
FAM53C, FANCA, FANCD2, FANCI, FANCL, FAR2, FBL, FBXO33, FBXO4, FDFT1, FEN1, FES, FGFR1OP2, FIGNL1, FLT3, FLVCR1, FNBP1, FNTA, FOS, FOSB, FUS, GABPB2, GALNT1, GATA1, GATA2,
GCNT1, GFI1B, GGCT, GGTA1, GLA, GLUD1, GLUD2, GMPR2, GNA15, GNAI1, GNAI3, GNB4, GPN1, GPR21, GPX1, GPX7, GRIN3A, GSTK1, GSTM1, GSTM5, GTF2I, GUCY1A1, GUCY1B1, GUSB, H1-0,
H1-10, H1-2, H1-3, H1-4, H1-5, H2AC12, H2AC20, H2AC21, H2AC25, H2AC4, H2AC7, H2AC8, H2BC11, H2BC13, H2BC5, H3-3A, H3-5, H3C13, H3C14, H3C15, H3C2, H4C1, H4C11, H4C12, H4C13,
H4C14, H4C15, H4C16, H4C2, H4C3, H4C4, H4C5, H4C6, H4C8, H4C9, HAT1, HAUS1, HAUS4, HDAC1, HDAC7, HDC, HELLS, HEMGN, HENMT1, HERC6, HESX1, HHEX, HINT1, HLA-DMA, HLA-DOA,
HLA-DQA1, HLA-DQA2, HLA-DRB1, HLA-DRB3, HLA-DRB4, HLA-DRB5, HMGB1, HMGB2, HNRNPA0, HNRNPA2B1, HNRNPAB, HNRNPD, HNRNPDL, HNRNPH1, HNRNPH3, HNRNPK, HNRNPL, HNRNPU, HOXA5, HOXA7, HOXA9, HOXB2, HPRT1, HSD17B11, HSD17B7,
HSP90AA1, HSP90AA4P, HSP90AB1, HSP90AB3P, HSPA5, HSPD1, HTR1F, HTRA2, ICAM2, ICAM4, ID1, IDS, IER2, IER5, IFI44, IFI44L, IFRD1, IFT80, IGF2BP2, IGF2BP3, IGLL1, IGLL5, IKZF2, IL12A, IL12RB2,
IL18, IL2RA, ILF2, ILF3, IMPDH2, ING4, IP6K2, IPO11, IQCB1, IQGAP2, IRF5, ITGA2B, ITGA5, ITGB3BP, ITM2A, ITM2C, ITPRIPL1, JARID2, JUN, JUNB, JUND, KAT2A, KATNAL1, KCNMB3, KCNN4,
KDM1A, KHDRBS1, KIAA1143, KIF11, KIF20B, KIF2A, KIT, KLHL15, KNTC1, LAIR1, LAIR2, LAMTOR1, LAMTOR3, LAP3, LAPTM4B, LDAH, LDB1, LDHA, LDHB, LENG8, LMNB2, LMO2, LMO4, LRBA, LRRC34,
LRRC8D, LSM3, LSM5, LTA4H, LUC7L3, LXN, MAFF, MARVELD1, MATK, MATR3, MAX, MBD4, MCM2, MCM3, MCM4, MCM5, MCM6, MCM7, MED12, MED12L, MED30, MEIS1, MEST, METTL18, METTL3,
MEX3B, MEX3C, MFSD1, MICA, MICB, MIDEAS, MINPP1, MIS18A, MIS18BP1, MITD1, MLC1, MLLT3, MMRN1, MOB1A, MPHOSPH9, MPO, MRE11, MRPL16, MRPL32, MSH2, MSH5, MSH6, MSI2, MSL2, MSRB3,
MTA2, MTF2, MTHFD2, MTPN, MTURN, MX1, MX2, MXD4, MYADM, MYB, MYCN, MYCT1, MYH15, MYLIP, MYO15B, N4BP2, NAALADL1, NAP1L1, NASP, NCBP2, NCBP2L, NCOA7, NEIL3, NFKBIA, NFKBIE,
NFKBIZ, NGDN, NHP2, NIFK, NIPSNAP3A, NIPSNAP3B, NIT2, NLRP2, NLRP7, NME1-NME2, NME2, NME2P1, NMI, NOA1, NOG, NONO, NPDC1, NPM1, NPR3, NREP, NRIP1, NRM, NSA2, NSMAF, NT5C2,
NT5C3A, NUB1, NUCB2, NUCKS1, NUCLEOLIN, NUDCD2, NUP37, NUP42, NUSAP1, NYNRIN, OARD1, OAS1, OGT, OR1E1, OR1E3, ORC1, OSGEP, OSGEPL1, OSM, P2RY1, PABPC1, PABPC1L, PABPC3, PABPN1, PACC1,
PAICS, PAIP2, PAPSS1, PARP11, PARP12, PARP4, PARP9, PARPBP, PBXIP1, PCBP2, PCED1A, PCLAF, PCNA, PCYOX1L, PDCD4, PDCL, PDE4B, PFDN4, PGD, PGM2, PHACTR4, PHF11, PHF19, PHF5A, PHF6,
PHTF1, PIGC, PIK3R6, PLA2G4A, PLAGL1, PLCXD1, PLEKHA2, PLEKHF2, PLK3, PLK4, PLXND1, PMAIP1, PNISR, PNN, PNRC1, PNRC2, POGLUT2, POLE2, POLG2, POLR1F, POT1, PPAT, PPIL3, PPIP5K2, PPP1R15A,
PPP3R1, PPWD1, PRELID1, PRIM1, PRIM2, PRIMPOL, PRKACB, PRKAR2B, PRKCQ, PRKG2, PROM1, PRORP, PRP4K, PRPF38A, PRPF38B, PRPF40A, PRR11, PRXL2C, PSIP1, PSMA4, PSMB10, PSMB4, PSTPIP2, PTGER4, PTGES3,
PTK7, PTMA, PTPN7, RAB27B, RAB32, RAB34, RAB38, RACK1, RAD18, RAD51AP1, RALA, RAP2B, RAPGEF2, RAVER2, RBM22, RBM3, RBM39, RCC2, REC8, REL, RFC2, RHNO1, RHOF, RING1, RIPK2,
RIT1, RLIM, RNASEH2B, RNF115, RNF125, RNF130, RNF139, RNF168, RNF220, RNF7, RPAIN, RPF1, RPL10A, RPL11, RPL18A, RPL22, RPL22L1, RPL23, RPL24, RPL26, RPL26L1, RPL27A, RPL30, RPL32, RPL36A,
RPL37, RPL5, RPL6, RPL7L1, RPLP0, RPLP0P6, RPLP1, RPS11, RPS13, RPS14, RPS15A, RPS2, RPS21, RPS25, RPS3A, RPS4X, RPS5, RPS6, RPS8, RPS9, RPSA, RPSA2, RRM2, RSAD2, RSL24D1,
RTP4, RTRAF, RUFY1, RWDD4, S100Z, SAMD13, SAMD9L, SAMSN1, SARAF, SAT1, SAXO6, SCAI, SCML2, SCN9A, SDE2, SEC31B, SERF1A, SERF1B, SERPINB1, SERTAD2, SF1, SF3B1, SFPQ, SFR1, SH3BGRL,
SINHCAF, SKA3, SKP2, SLBP, SLC17A9, SLC20A1, SLC25A29, SLC25A3, SLC25A40, SLC2A5, SLC35F2, SLC37A1, SLC39A3, SLC39A8, SLC45A3, SLC50A1, SLC75A1, SLC8A3, SLFN11, SLFN13, SMARCAL1, SMARCC1, SMARCD1, SMC2, SMC4,
SMIM3, SMN1, SMN2, SNRPC, SNRPD1, SNRPE, SNRPF, SNX2, SNX5, SOCS2, SOX4, SPN, SPPL2B, SPRR1A, SPTA1, SPTLC2, SRBD1, SRI, SRSF10, SRSF11, SRSF2, SRSF3, SRSF5, SRSF7, SRSF9,
SS18L2, SSBP2, ST13, ST13P4, ST13P5, ST8SIA6, STAP1, STARD3NL, STARD4, STAT5A, STMN1, STMN3, STON2, STT3B, STXBP3, SULT1C2, SUMO1, SUPT16H, SUSD1, SYF2, SYT1, SYTL4, TAB2, TAF11, TAF15,
TAF7, TAF9, TAF9B, TAFA2, TAL1, TAMALIN, TAOK3, TAPBP, TARBP1, TARS1, TBC1D31, TCF19, TEC, TFAM, TFDP2, TFEC, TFRC, TGFBRAP1, TGIF2, THAP12, THG1L, THUMPD1, TIE1, TIFA, TIMM9,
TIPRL, TLK1, TM7SF3, TMED8, TMEM44, TMEM91, TMF1, TMPO, TNFAIP3, TNRC18, TOE1, TOP2B, TOPORS, TOX, TP53, TPRKB, TPT1, TPT1P8, TRA2A, TRA2B, TRIM14, TRIM24, TRIM28, TRIM34, TRIM52,
TRMT10C, TRO, TRPV2, TSLIG3B, TSN, TSPAN2, TTC14, TTC32, TTF2, TUBB, TWF1, TXNDC9, TYMS, U2AF1, UBE2C, UBE2E1, UBE2J1, UPF3A, UPK3B, UROD, USP1, USP20, UXT, VAMP7, VAMP8,
VARS1, VAV3, VHL, VIM, VMP1, VPS37B, VRK1, VRK2, WDHD1, WDR49, WDR54, WDR6, WNT16, WRNIP1, WSB1, WTAP, XAF1, XYLT1, YARS2, YBX1, YOD1, YPEL5, YRDC, ZBTB1, ZBTB10,
ZBTB14, ZBTB9, ZC3H15, ZCWPW2, ZDHHC24, ZFAND1, ZFP36L2, ZFP57, ZIK1, ZKSCAN3, ZKSCAN4, ZMAT1, ZMYM3, ZNF266, ZNF267, ZNF277, ZNF286A, ZNF286B, ZNF326, ZNF35, ZNF394, ZNF493, ZNF512, ZNF561, ZNF562,
ZNF600, ZNF609, ZNF639, ZNF670, ZNF711, ZNRF1, ZRANB1, ZRANB2, ZWINT
